Organism: Homo sapiens
Source: Probes & Drugs

Targets (8):
- ALDH1A1 (aldehyde dehydrogenase 1 family member A1): biochemical pActivity 4.55
- AR (androgen receptor): biochemical pActivity 6.34
- HIF1A (hypoxia inducible factor 1 subunit alpha): biochemical pActivity 4.1
- NR1H4 (nuclear receptor subfamily 1 group H member 4): biochemical pActivity 4.05; cellular pActivity 4.92
- NR1I2 (nuclear receptor subfamily 1 group I member 2): biochemical pActivity 8.62
- NR3C1 (nuclear receptor subfamily 3 group C member 1): biochemical pActivity 5.91
- NR3C2 (nuclear receptor subfamily 3 group C member 2): biochemical pActivity 6.58
- PGR (progesterone receptor): biochemical pActivity 6.39

Compound: GUGGULSTERONE
